Organism: Homo sapiens
Source: TFLink, small- and large-scale evidence

Targets (2):
- NCBP1 (nuclear cap binding protein subunit 1)
- SLBP (stem-loop histone mRNA binding protein)

Transcription factor: UPF1 (UPF1 RNA helicase and ATPase)
